microRNA set: Bladder cancer
Species: Homo sapiens
Database: miEAA, KEGG mature

microRNAs (1383):
hsa-let-7a-3p, hsa-let-7a-5p, hsa-let-7b-3p, hsa-let-7b-5p, hsa-let-7c-3p, hsa-let-7c-5p, hsa-let-7d-5p, hsa-let-7e-5p, hsa-let-7f-1-3p, hsa-let-7f-2-3p, hsa-let-7f-5p, hsa-let-7g-5p, hsa-let-7i-5p, hsa-miR-1-3p, hsa-miR-1-5p, hsa-miR-100-3p, hsa-miR-100-5p, hsa-miR-101-3p, hsa-miR-101-5p, hsa-miR-103a-3p, hsa-miR-103b, hsa-miR-106a-3p, hsa-miR-106a-5p, hsa-miR-106b-5p, hsa-miR-107,
hsa-miR-10a-5p, hsa-miR-10b-5p, hsa-miR-1178-5p, hsa-miR-1182, hsa-miR-1185-1-3p, hsa-miR-1185-2-3p, hsa-miR-1193, hsa-miR-1197, hsa-miR-1199-3p, hsa-miR-1200, hsa-miR-1205, hsa-miR-1206, hsa-miR-1207-5p, hsa-miR-1208, hsa-miR-122-5p, hsa-miR-1225-3p, hsa-miR-1228-3p, hsa-miR-1228-5p, hsa-miR-1229-3p, hsa-miR-122b-3p, hsa-miR-1233-3p, hsa-miR-1233-5p, hsa-miR-1234-3p, hsa-miR-1237-3p, hsa-miR-1237-5p,
hsa-miR-1238-3p, hsa-miR-124-3p, hsa-miR-124-5p, hsa-miR-1243, hsa-miR-1244, hsa-miR-1245b-3p, hsa-miR-1247-3p, hsa-miR-1248, hsa-miR-1249-5p, hsa-miR-1252-3p, hsa-miR-1252-5p, hsa-miR-1253, hsa-miR-1255a, hsa-miR-1255b-5p, hsa-miR-1257, hsa-miR-1258, hsa-miR-125a-3p, hsa-miR-125a-5p, hsa-miR-125b-1-3p, hsa-miR-125b-5p, hsa-miR-126-3p, hsa-miR-126-5p, hsa-miR-1260a, hsa-miR-1260b, hsa-miR-1264,
hsa-miR-1267, hsa-miR-1268a, hsa-miR-1268b, hsa-miR-127-5p, hsa-miR-1270, hsa-miR-1271-5p, hsa-miR-1273h-5p, hsa-miR-1276, hsa-miR-1277-5p, hsa-miR-1278, hsa-miR-128-1-5p, hsa-miR-128-3p, hsa-miR-1285-3p, hsa-miR-1288-3p, hsa-miR-129-2-3p, hsa-miR-129-5p, hsa-miR-1293, hsa-miR-1294, hsa-miR-1296-3p, hsa-miR-1296-5p, hsa-miR-1297, hsa-miR-1299, hsa-miR-1303, hsa-miR-1304-5p, hsa-miR-1305,
hsa-miR-1306-3p, hsa-miR-1307-3p, hsa-miR-130a-3p, hsa-miR-130b-3p, hsa-miR-132-3p, hsa-miR-1321, hsa-miR-1322, hsa-miR-1323, hsa-miR-1324, hsa-miR-133a-3p, hsa-miR-133a-5p, hsa-miR-133b, hsa-miR-134-3p, hsa-miR-134-5p, hsa-miR-1343-3p, hsa-miR-1343-5p, hsa-miR-135a-3p, hsa-miR-135a-5p, hsa-miR-135b-5p, hsa-miR-137-3p, hsa-miR-138-5p, hsa-miR-139-3p, hsa-miR-139-5p, hsa-miR-140-5p, hsa-miR-141-3p,
hsa-miR-141-5p, hsa-miR-142-5p, hsa-miR-143-3p, hsa-miR-143-5p, hsa-miR-145-3p, hsa-miR-145-5p, hsa-miR-146a-3p, hsa-miR-146a-5p, hsa-miR-146b-5p, hsa-miR-1470, hsa-miR-1471, hsa-miR-147a, hsa-miR-148a-3p, hsa-miR-148a-5p, hsa-miR-148b-3p, hsa-miR-149-3p, hsa-miR-149-5p, hsa-miR-150-3p, hsa-miR-150-5p, hsa-miR-151a-5p, hsa-miR-152-3p, hsa-miR-153-3p, hsa-miR-1537-5p, hsa-miR-154-3p, hsa-miR-155-3p,
hsa-miR-155-5p, hsa-miR-15a-5p, hsa-miR-15b-5p, hsa-miR-16-1-3p, hsa-miR-16-2-3p, hsa-miR-16-5p, hsa-miR-17-5p, hsa-miR-181a-5p, hsa-miR-181b-2-3p, hsa-miR-181b-3p, hsa-miR-181b-5p, hsa-miR-181c-5p, hsa-miR-181d-5p, hsa-miR-182-5p, hsa-miR-1825, hsa-miR-1827, hsa-miR-183-3p, hsa-miR-183-5p, hsa-miR-184, hsa-miR-185-3p, hsa-miR-185-5p, hsa-miR-186-5p, hsa-miR-188-3p, hsa-miR-18a-3p, hsa-miR-18a-5p,
hsa-miR-18b-3p, hsa-miR-18b-5p, hsa-miR-1908-3p, hsa-miR-1908-5p, hsa-miR-1909-3p, hsa-miR-190a-3p, hsa-miR-191-5p, hsa-miR-1910-3p, hsa-miR-1911-3p, hsa-miR-1914-3p, hsa-miR-1915-5p, hsa-miR-192-3p, hsa-miR-192-5p, hsa-miR-193a-3p, hsa-miR-193a-5p, hsa-miR-193b-3p, hsa-miR-193b-5p, hsa-miR-194-3p, hsa-miR-194-5p, hsa-miR-195-3p, hsa-miR-195-5p, hsa-miR-196a-5p, hsa-miR-196b-3p, hsa-miR-196b-5p, hsa-miR-197-3p,
hsa-miR-1972, hsa-miR-1976, hsa-miR-198, hsa-miR-199a-3p, hsa-miR-199a-5p, hsa-miR-199b-3p, hsa-miR-199b-5p, hsa-miR-19a-3p, hsa-miR-19b-1-5p, hsa-miR-19b-2-5p, hsa-miR-19b-3p, hsa-miR-200a-3p, hsa-miR-200b-3p, hsa-miR-200c-3p, hsa-miR-200c-5p, hsa-miR-202-3p, hsa-miR-203a-3p, hsa-miR-203a-5p, hsa-miR-204-3p, hsa-miR-204-5p, hsa-miR-205-3p, hsa-miR-205-5p, hsa-miR-2052, hsa-miR-206, hsa-miR-208a-3p,
hsa-miR-208b-3p, hsa-miR-20a-5p, hsa-miR-20b-3p, hsa-miR-20b-5p, hsa-miR-21-3p, hsa-miR-21-5p, hsa-miR-210-3p, hsa-miR-211-3p, hsa-miR-211-5p, hsa-miR-2110, hsa-miR-2113, hsa-miR-2115-5p, hsa-miR-2116-5p, hsa-miR-212-3p, hsa-miR-214-3p, hsa-miR-214-5p, hsa-miR-215-5p, hsa-miR-216a-5p, hsa-miR-216b-3p, hsa-miR-216b-5p, hsa-miR-217-5p, hsa-miR-218-5p, hsa-miR-219a-5p, hsa-miR-219b-3p, hsa-miR-22-3p,
hsa-miR-22-5p, hsa-miR-221-3p, hsa-miR-222-3p, hsa-miR-222-5p, hsa-miR-223-3p, hsa-miR-223-5p, hsa-miR-224-3p, hsa-miR-224-5p, hsa-miR-2276-3p, hsa-miR-2277-3p, hsa-miR-2278, hsa-miR-2355-5p, hsa-miR-2392, hsa-miR-23a-3p, hsa-miR-23a-5p, hsa-miR-23b-3p, hsa-miR-23b-5p, hsa-miR-24-3p, hsa-miR-2467-3p, hsa-miR-2467-5p, hsa-miR-25-3p, hsa-miR-25-5p, hsa-miR-2681-5p, hsa-miR-2682-3p, hsa-miR-2682-5p,
hsa-miR-26a-1-3p, hsa-miR-26a-5p, hsa-miR-26b-5p, hsa-miR-27a-3p, hsa-miR-27a-5p, hsa-miR-27b-3p, hsa-miR-28-3p, hsa-miR-28-5p, hsa-miR-2861, hsa-miR-296-3p, hsa-miR-296-5p, hsa-miR-297, hsa-miR-298, hsa-miR-299-3p, hsa-miR-299-5p, hsa-miR-29a-3p, hsa-miR-29b-2-5p, hsa-miR-29b-3p, hsa-miR-29c-3p, hsa-miR-300, hsa-miR-301a-3p, hsa-miR-301a-5p, hsa-miR-301b-3p, hsa-miR-301b-5p, hsa-miR-302a-3p,
hsa-miR-302a-5p, hsa-miR-302b-3p, hsa-miR-302c-3p, hsa-miR-302d-3p, hsa-miR-3064-3p, hsa-miR-3065-5p, hsa-miR-30a-3p, hsa-miR-30a-5p, hsa-miR-30b-3p, hsa-miR-30b-5p, hsa-miR-30c-5p, hsa-miR-30d-3p, hsa-miR-30d-5p, hsa-miR-30e-3p, hsa-miR-30e-5p, hsa-miR-31-3p, hsa-miR-31-5p, hsa-miR-3116, hsa-miR-3117-5p, hsa-miR-3119, hsa-miR-3121-3p, hsa-miR-3123, hsa-miR-3124-3p, hsa-miR-3125, hsa-miR-3126-5p,
hsa-miR-3127-3p, hsa-miR-3127-5p, hsa-miR-3128, hsa-miR-3129-5p, hsa-miR-3133, hsa-miR-3134, hsa-miR-3135a, hsa-miR-3135b, hsa-miR-3137, hsa-miR-3139, hsa-miR-3140-3p, hsa-miR-3140-5p, hsa-miR-3143, hsa-miR-3144-3p, hsa-miR-3145-5p, hsa-miR-3147, hsa-miR-3148, hsa-miR-3149, hsa-miR-3150a-3p, hsa-miR-3150b-3p, hsa-miR-3152-3p, hsa-miR-3153, hsa-miR-3156-3p, hsa-miR-3156-5p, hsa-miR-3157-3p,
hsa-miR-3157-5p, hsa-miR-3158-5p, hsa-miR-3159, hsa-miR-3160-3p, hsa-miR-3160-5p, hsa-miR-3163, hsa-miR-3165, hsa-miR-3169, hsa-miR-3170, hsa-miR-3175, hsa-miR-3179, hsa-miR-3180, hsa-miR-3180-3p, hsa-miR-3183, hsa-miR-3184-5p, hsa-miR-3188, hsa-miR-3189-5p, hsa-miR-3190-3p, hsa-miR-3190-5p, hsa-miR-3191-5p, hsa-miR-3192-5p, hsa-miR-3194-3p, hsa-miR-3196, hsa-miR-32-3p, hsa-miR-32-5p,
hsa-miR-3202, hsa-miR-320a-3p, hsa-miR-320b, hsa-miR-320c, hsa-miR-323a-3p, hsa-miR-323a-5p, hsa-miR-323b-3p, hsa-miR-323b-5p, hsa-miR-324-3p, hsa-miR-324-5p, hsa-miR-326, hsa-miR-328-5p, hsa-miR-329-3p, hsa-miR-329-5p, hsa-miR-330-3p, hsa-miR-330-5p, hsa-miR-331-3p, hsa-miR-335-3p, hsa-miR-335-5p, hsa-miR-338-3p, hsa-miR-339-5p, hsa-miR-33a-5p, hsa-miR-33b-5p, hsa-miR-340-5p, hsa-miR-342-3p,
hsa-miR-342-5p, hsa-miR-345-5p, hsa-miR-34a-3p, hsa-miR-34a-5p, hsa-miR-34b-3p, hsa-miR-34b-5p, hsa-miR-34c-5p, hsa-miR-3529-3p, hsa-miR-3605-5p, hsa-miR-3606-3p, hsa-miR-3606-5p, hsa-miR-3609, hsa-miR-361-5p, hsa-miR-3612, hsa-miR-3613-3p, hsa-miR-3614-3p, hsa-miR-3614-5p, hsa-miR-3616-3p, hsa-miR-3616-5p, hsa-miR-3617-5p, hsa-miR-362-3p, hsa-miR-3620-3p, hsa-miR-3622b-5p, hsa-miR-363-3p, hsa-miR-363-5p,
hsa-miR-3646, hsa-miR-3648, hsa-miR-3649, hsa-miR-3650, hsa-miR-3652, hsa-miR-3657, hsa-miR-3658, hsa-miR-3659, hsa-miR-365a-3p, hsa-miR-365b-3p, hsa-miR-3662, hsa-miR-3663-3p, hsa-miR-3663-5p, hsa-miR-3664-5p, hsa-miR-3665, hsa-miR-3666, hsa-miR-3667-3p, hsa-miR-3667-5p, hsa-miR-3668, hsa-miR-367-3p, hsa-miR-367-5p, hsa-miR-3671, hsa-miR-3672, hsa-miR-3674, hsa-miR-3678-3p,
hsa-miR-3680-3p, hsa-miR-3682-5p, hsa-miR-3689a-3p, hsa-miR-3689b-3p, hsa-miR-3689c, hsa-miR-3689d, hsa-miR-369-3p, hsa-miR-3690, hsa-miR-3692-3p, hsa-miR-3692-5p, hsa-miR-370-3p, hsa-miR-3714, hsa-miR-371a-3p, hsa-miR-371a-5p, hsa-miR-371b-3p, hsa-miR-371b-5p, hsa-miR-372-3p, hsa-miR-373-3p, hsa-miR-373-5p, hsa-miR-374a-5p, hsa-miR-374b-3p, hsa-miR-374b-5p, hsa-miR-375-3p, hsa-miR-376a-3p, hsa-miR-376b-3p,
hsa-miR-376c-3p, hsa-miR-377-3p, hsa-miR-377-5p, hsa-miR-378a-3p, hsa-miR-378a-5p, hsa-miR-379-3p, hsa-miR-380-3p, hsa-miR-380-5p, hsa-miR-381-3p, hsa-miR-383-5p, hsa-miR-384, hsa-miR-3907, hsa-miR-3909, hsa-miR-3910, hsa-miR-3916, hsa-miR-3919, hsa-miR-3921, hsa-miR-3922-5p, hsa-miR-3924, hsa-miR-3925-5p, hsa-miR-3926, hsa-miR-3927-3p, hsa-miR-3927-5p, hsa-miR-3929, hsa-miR-3934-5p,
hsa-miR-3936, hsa-miR-3937, hsa-miR-3940-5p, hsa-miR-3941, hsa-miR-3973, hsa-miR-3975, hsa-miR-410-3p, hsa-miR-411-3p, hsa-miR-421, hsa-miR-423-3p, hsa-miR-423-5p, hsa-miR-424-5p, hsa-miR-425-5p, hsa-miR-4252, hsa-miR-4253, hsa-miR-4254, hsa-miR-4257, hsa-miR-4260, hsa-miR-4261, hsa-miR-4263, hsa-miR-4265, hsa-miR-4266, hsa-miR-4267, hsa-miR-4268, hsa-miR-4269,
hsa-miR-4270, hsa-miR-4271, hsa-miR-4272, hsa-miR-4273, hsa-miR-4276, hsa-miR-4279, hsa-miR-4281, hsa-miR-4282, hsa-miR-4283, hsa-miR-4284, hsa-miR-4286, hsa-miR-4287, hsa-miR-4289, hsa-miR-429, hsa-miR-4290, hsa-miR-4291, hsa-miR-4292, hsa-miR-4295, hsa-miR-4296, hsa-miR-4297, hsa-miR-4301, hsa-miR-4302, hsa-miR-4306, hsa-miR-4307, hsa-miR-431-5p,
hsa-miR-4310, hsa-miR-4311, hsa-miR-4314, hsa-miR-4315, hsa-miR-4316, hsa-miR-4318, hsa-miR-432-3p, hsa-miR-432-5p, hsa-miR-4322, hsa-miR-4324, hsa-miR-4325, hsa-miR-4326, hsa-miR-4328, hsa-miR-4329, hsa-miR-433-3p, hsa-miR-4418, hsa-miR-4420, hsa-miR-4423-5p, hsa-miR-4425, hsa-miR-4426, hsa-miR-4427, hsa-miR-4430, hsa-miR-4432, hsa-miR-4433a-3p, hsa-miR-4433b-3p,
hsa-miR-4434, hsa-miR-4436a, hsa-miR-4436b-3p, hsa-miR-4437, hsa-miR-4438, hsa-miR-4441, hsa-miR-4446-3p, hsa-miR-4446-5p, hsa-miR-4450, hsa-miR-4453, hsa-miR-4455, hsa-miR-4458, hsa-miR-4464, hsa-miR-4465, hsa-miR-4467, hsa-miR-4468, hsa-miR-4469, hsa-miR-4470, hsa-miR-4478, hsa-miR-448, hsa-miR-4480, hsa-miR-4483, hsa-miR-4486, hsa-miR-4487, hsa-miR-4488,
hsa-miR-4490, hsa-miR-4495, hsa-miR-4496, hsa-miR-4497, hsa-miR-449a, hsa-miR-449b-3p, hsa-miR-449b-5p, hsa-miR-449c-5p, hsa-miR-4500, hsa-miR-4504, hsa-miR-4505, hsa-miR-4506, hsa-miR-4509, hsa-miR-450a-2-3p, hsa-miR-450b-3p, hsa-miR-450b-5p, hsa-miR-4510, hsa-miR-4514, hsa-miR-4516, hsa-miR-451a, hsa-miR-451b, hsa-miR-452-5p, hsa-miR-4524a-3p, hsa-miR-4524a-5p, hsa-miR-4524b-3p,
hsa-miR-4524b-5p, hsa-miR-4527, hsa-miR-4528, hsa-miR-4531, hsa-miR-4533, hsa-miR-4534, hsa-miR-4537, hsa-miR-4538, hsa-miR-454-3p, hsa-miR-454-5p, hsa-miR-455-3p, hsa-miR-4632-3p, hsa-miR-4632-5p, hsa-miR-4633-3p, hsa-miR-4635, hsa-miR-4637, hsa-miR-4638-5p, hsa-miR-4639-3p, hsa-miR-4642, hsa-miR-4643, hsa-miR-4644, hsa-miR-4645-3p, hsa-miR-4645-5p, hsa-miR-4646-5p, hsa-miR-4647,
hsa-miR-4648, hsa-miR-4649-3p, hsa-miR-4649-5p, hsa-miR-4650-3p, hsa-miR-4650-5p, hsa-miR-4651, hsa-miR-4653-5p, hsa-miR-4654, hsa-miR-4655-5p, hsa-miR-4658, hsa-miR-4659a-3p, hsa-miR-4659b-3p, hsa-miR-466, hsa-miR-4660, hsa-miR-4662b, hsa-miR-4663, hsa-miR-4664-5p, hsa-miR-4666a-3p, hsa-miR-4666a-5p, hsa-miR-4666b, hsa-miR-4667-3p, hsa-miR-4668-5p, hsa-miR-4669, hsa-miR-4671-3p, hsa-miR-4672,
hsa-miR-4673, hsa-miR-4675, hsa-miR-4677-3p, hsa-miR-4677-5p, hsa-miR-4680-3p, hsa-miR-4681, hsa-miR-4682, hsa-miR-4683, hsa-miR-4685-3p, hsa-miR-4685-5p, hsa-miR-4686, hsa-miR-4688, hsa-miR-4689, hsa-miR-4690-3p, hsa-miR-4691-3p, hsa-miR-4691-5p, hsa-miR-4692, hsa-miR-4693-5p, hsa-miR-4694-3p, hsa-miR-4695-3p, hsa-miR-4695-5p, hsa-miR-4697-3p, hsa-miR-4697-5p, hsa-miR-4698, hsa-miR-4699-3p,
hsa-miR-4700-3p, hsa-miR-4703-3p, hsa-miR-4704-3p, hsa-miR-4708-5p, hsa-miR-4709-3p, hsa-miR-4711-3p, hsa-miR-4715-3p, hsa-miR-4715-5p, hsa-miR-4716-3p, hsa-miR-4717-3p, hsa-miR-4718, hsa-miR-4719, hsa-miR-4720-3p, hsa-miR-4720-5p, hsa-miR-4721, hsa-miR-4722-3p, hsa-miR-4722-5p, hsa-miR-4723-3p, hsa-miR-4724-5p, hsa-miR-4725-3p, hsa-miR-4728-3p, hsa-miR-4728-5p, hsa-miR-4729, hsa-miR-4731-5p, hsa-miR-4732-3p,
hsa-miR-4732-5p, hsa-miR-4735-3p, hsa-miR-4735-5p, hsa-miR-4736, hsa-miR-4739, hsa-miR-4741, hsa-miR-4742-5p, hsa-miR-4744, hsa-miR-4746-3p, hsa-miR-4747-5p, hsa-miR-4748, hsa-miR-4756-3p, hsa-miR-4756-5p, hsa-miR-4758-3p, hsa-miR-4761-3p, hsa-miR-4762-5p, hsa-miR-4763-3p, hsa-miR-4764-5p, hsa-miR-4768-3p, hsa-miR-4769-5p, hsa-miR-4770, hsa-miR-4772-3p, hsa-miR-4773, hsa-miR-4774-5p, hsa-miR-4776-3p,
hsa-miR-4778-3p, hsa-miR-4778-5p, hsa-miR-4781-3p, hsa-miR-4782-5p, hsa-miR-4784, hsa-miR-4786-5p, hsa-miR-4789-3p, hsa-miR-4789-5p, hsa-miR-4790-3p, hsa-miR-4790-5p, hsa-miR-4793-3p, hsa-miR-4795-5p, hsa-miR-4796-3p, hsa-miR-4797-5p, hsa-miR-4799-3p, hsa-miR-4799-5p, hsa-miR-4803, hsa-miR-4804-3p, hsa-miR-483-3p, hsa-miR-483-5p, hsa-miR-484, hsa-miR-485-3p, hsa-miR-485-5p, hsa-miR-486-3p, hsa-miR-486-5p,
hsa-miR-487a-3p, hsa-miR-487b-3p, hsa-miR-490-3p, hsa-miR-490-5p, hsa-miR-491-3p, hsa-miR-491-5p, hsa-miR-492, hsa-miR-493-5p, hsa-miR-494-3p, hsa-miR-495-3p, hsa-miR-496, hsa-miR-497-5p, hsa-miR-498-5p, hsa-miR-4999-5p, hsa-miR-499a-3p, hsa-miR-499a-5p, hsa-miR-499b-3p, hsa-miR-5000-3p, hsa-miR-5000-5p, hsa-miR-5001-3p, hsa-miR-5003-3p, hsa-miR-5003-5p, hsa-miR-5008-5p, hsa-miR-5009-3p, hsa-miR-500a-3p,
hsa-miR-5010-3p, hsa-miR-5011-5p, hsa-miR-503-5p, hsa-miR-504-3p, hsa-miR-504-5p, hsa-miR-505-5p, hsa-miR-506-3p, hsa-miR-506-5p, hsa-miR-507, hsa-miR-508-5p, hsa-miR-5087, hsa-miR-5088-3p, hsa-miR-5088-5p, hsa-miR-5089-5p, hsa-miR-509-3-5p, hsa-miR-509-5p, hsa-miR-5093, hsa-miR-512-5p, hsa-miR-513a-3p, hsa-miR-513a-5p, hsa-miR-513b-3p, hsa-miR-513b-5p, hsa-miR-513c-3p, hsa-miR-513c-5p, hsa-miR-514a-5p,
hsa-miR-514b-5p, hsa-miR-515-3p, hsa-miR-515-5p, hsa-miR-516a-5p, hsa-miR-516b-5p, hsa-miR-5187-3p, hsa-miR-518c-3p, hsa-miR-518c-5p, hsa-miR-518d-5p, hsa-miR-518e-5p, hsa-miR-518f-5p, hsa-miR-5190, hsa-miR-5192, hsa-miR-5193, hsa-miR-5194, hsa-miR-5195-3p, hsa-miR-5196-3p, hsa-miR-5196-5p, hsa-miR-5197-3p, hsa-miR-5197-5p, hsa-miR-519a-3p, hsa-miR-519a-5p, hsa-miR-519b-3p, hsa-miR-519b-5p, hsa-miR-519c-3p,
hsa-miR-519c-5p, hsa-miR-519d-3p, hsa-miR-519d-5p, hsa-miR-519e-3p, hsa-miR-519e-5p, hsa-miR-520a-3p, hsa-miR-520b-3p, hsa-miR-520c-5p, hsa-miR-520e-3p, hsa-miR-520f-5p, hsa-miR-520g-3p, hsa-miR-520g-5p, hsa-miR-520h, hsa-miR-522-3p, hsa-miR-522-5p, hsa-miR-523-5p, hsa-miR-524-5p, hsa-miR-526a-5p, hsa-miR-526b-3p, hsa-miR-526b-5p, hsa-miR-539-3p, hsa-miR-539-5p, hsa-miR-541-3p, hsa-miR-541-5p, hsa-miR-542-3p,
hsa-miR-542-5p, hsa-miR-543, hsa-miR-544a, hsa-miR-544b, hsa-miR-545-3p, hsa-miR-548a-5p, hsa-miR-548ab, hsa-miR-548ad-5p, hsa-miR-548ae-3p, hsa-miR-548ae-5p, hsa-miR-548ah-3p, hsa-miR-548ah-5p, hsa-miR-548aj-3p, hsa-miR-548ak, hsa-miR-548am-3p, hsa-miR-548am-5p, hsa-miR-548an, hsa-miR-548ap-5p, hsa-miR-548aq-3p, hsa-miR-548aq-5p, hsa-miR-548ar-5p, hsa-miR-548as-5p, hsa-miR-548at-5p, hsa-miR-548au-3p, hsa-miR-548au-5p,
hsa-miR-548av-3p, hsa-miR-548av-5p, hsa-miR-548ay-5p, hsa-miR-548az-5p, hsa-miR-548b-3p, hsa-miR-548b-5p, hsa-miR-548bb-5p, hsa-miR-548c-3p, hsa-miR-548c-5p, hsa-miR-548d-3p, hsa-miR-548d-5p, hsa-miR-548e-3p, hsa-miR-548g-3p, hsa-miR-548h-5p, hsa-miR-548i, hsa-miR-548j-3p, hsa-miR-548j-5p, hsa-miR-548k, hsa-miR-548l, hsa-miR-548m, hsa-miR-548n, hsa-miR-548o-5p, hsa-miR-548s, hsa-miR-548t-5p, hsa-miR-548u,
hsa-miR-548w, hsa-miR-548x-3p, hsa-miR-548y, hsa-miR-550a-3p, hsa-miR-552-3p, hsa-miR-552-5p, hsa-miR-556-5p, hsa-miR-557, hsa-miR-5571-5p, hsa-miR-5572, hsa-miR-5579-3p, hsa-miR-558, hsa-miR-5580-3p, hsa-miR-5581-5p, hsa-miR-5582-3p, hsa-miR-5583-3p, hsa-miR-5584-5p, hsa-miR-5585-3p, hsa-miR-5586-3p, hsa-miR-5587-3p, hsa-miR-5587-5p, hsa-miR-5588-5p, hsa-miR-5589-5p, hsa-miR-559, hsa-miR-5590-3p,
hsa-miR-561-3p, hsa-miR-563, hsa-miR-567, hsa-miR-568, hsa-miR-5680, hsa-miR-5681a, hsa-miR-5682, hsa-miR-5685, hsa-miR-5688, hsa-miR-5691, hsa-miR-5692a, hsa-miR-5692b, hsa-miR-5692c, hsa-miR-5693, hsa-miR-5694, hsa-miR-5695, hsa-miR-5696, hsa-miR-5698, hsa-miR-5699-5p, hsa-miR-570-3p, hsa-miR-5702, hsa-miR-5703, hsa-miR-5706, hsa-miR-571, hsa-miR-572,
hsa-miR-573, hsa-miR-574-3p, hsa-miR-574-5p, hsa-miR-576-3p, hsa-miR-576-5p, hsa-miR-577, hsa-miR-578, hsa-miR-5787, hsa-miR-579-3p, hsa-miR-581, hsa-miR-582-5p, hsa-miR-583, hsa-miR-584-5p, hsa-miR-585-3p, hsa-miR-586, hsa-miR-589-3p, hsa-miR-590-3p, hsa-miR-590-5p, hsa-miR-593-3p, hsa-miR-593-5p, hsa-miR-598-5p, hsa-miR-599, hsa-miR-603, hsa-miR-605-5p, hsa-miR-607,
hsa-miR-6072, hsa-miR-6074, hsa-miR-6077, hsa-miR-608, hsa-miR-6081, hsa-miR-6083, hsa-miR-6085, hsa-miR-6086, hsa-miR-6088, hsa-miR-6089, hsa-miR-610, hsa-miR-612, hsa-miR-6124, hsa-miR-6126, hsa-miR-6127, hsa-miR-6129, hsa-miR-613, hsa-miR-6130, hsa-miR-6133, hsa-miR-6134, hsa-miR-615-3p, hsa-miR-615-5p, hsa-miR-616-3p, hsa-miR-616-5p, hsa-miR-619-3p,
hsa-miR-619-5p, hsa-miR-620, hsa-miR-622, hsa-miR-624-5p, hsa-miR-625-5p, hsa-miR-637, hsa-miR-638, hsa-miR-639, hsa-miR-640, hsa-miR-641, hsa-miR-642a-3p, hsa-miR-642a-5p, hsa-miR-642b-3p, hsa-miR-642b-5p, hsa-miR-645, hsa-miR-646, hsa-miR-648, hsa-miR-6499-3p, hsa-miR-650, hsa-miR-6500-3p, hsa-miR-6500-5p, hsa-miR-6501-3p, hsa-miR-6501-5p, hsa-miR-6502-3p, hsa-miR-6503-5p,
hsa-miR-6504-3p, hsa-miR-6505-5p, hsa-miR-6506-5p, hsa-miR-6507-3p, hsa-miR-6507-5p, hsa-miR-6508-3p, hsa-miR-6508-5p, hsa-miR-651-3p, hsa-miR-6511a-5p, hsa-miR-6512-3p, hsa-miR-6513-5p, hsa-miR-6515-3p, hsa-miR-6516-3p, hsa-miR-6516-5p, hsa-miR-653-3p, hsa-miR-654-3p, hsa-miR-654-5p, hsa-miR-655-5p, hsa-miR-656-3p, hsa-miR-657, hsa-miR-660-3p, hsa-miR-660-5p, hsa-miR-661, hsa-miR-663a, hsa-miR-664a-3p,
hsa-miR-664b-3p, hsa-miR-665, hsa-miR-668-3p, hsa-miR-670-3p, hsa-miR-670-5p, hsa-miR-671-5p, hsa-miR-6715b-5p, hsa-miR-6716-5p, hsa-miR-6720-5p, hsa-miR-6721-5p, hsa-miR-6722-3p, hsa-miR-6727-3p, hsa-miR-6728-5p, hsa-miR-6729-5p, hsa-miR-6730-3p, hsa-miR-6731-5p, hsa-miR-6732-5p, hsa-miR-6733-3p, hsa-miR-6733-5p, hsa-miR-6734-3p, hsa-miR-6734-5p, hsa-miR-6735-3p, hsa-miR-6735-5p, hsa-miR-6736-3p, hsa-miR-6737-5p,
hsa-miR-6738-5p, hsa-miR-6739-3p, hsa-miR-6739-5p, hsa-miR-6740-5p, hsa-miR-6741-3p, hsa-miR-6742-3p, hsa-miR-6743-5p, hsa-miR-6745, hsa-miR-6746-5p, hsa-miR-6747-3p, hsa-miR-6747-5p, hsa-miR-6748-3p, hsa-miR-6748-5p, hsa-miR-6749-3p, hsa-miR-6749-5p, hsa-miR-675-3p, hsa-miR-675-5p, hsa-miR-6750-5p, hsa-miR-6751-5p, hsa-miR-6752-3p, hsa-miR-6752-5p, hsa-miR-6753-3p, hsa-miR-6753-5p, hsa-miR-6754-5p, hsa-miR-6756-3p,
hsa-miR-6756-5p, hsa-miR-6758-3p, hsa-miR-6758-5p, hsa-miR-6759-5p, hsa-miR-676-5p, hsa-miR-6760-3p, hsa-miR-6760-5p, hsa-miR-6761-5p, hsa-miR-6763-5p, hsa-miR-6764-3p, hsa-miR-6765-3p, hsa-miR-6765-5p, hsa-miR-6766-5p, hsa-miR-6768-5p, hsa-miR-6769a-5p, hsa-miR-6769b-3p, hsa-miR-6769b-5p, hsa-miR-6770-3p, hsa-miR-6771-5p, hsa-miR-6773-3p, hsa-miR-6777-3p, hsa-miR-6777-5p, hsa-miR-6778-3p, hsa-miR-6778-5p, hsa-miR-6779-5p,
hsa-miR-6780a-3p, hsa-miR-6780a-5p, hsa-miR-6780b-5p, hsa-miR-6781-3p, hsa-miR-6783-3p, hsa-miR-6785-5p, hsa-miR-6786-3p, hsa-miR-6786-5p, hsa-miR-6787-5p, hsa-miR-6789-3p, hsa-miR-6789-5p, hsa-miR-6790-3p, hsa-miR-6790-5p, hsa-miR-6791-3p, hsa-miR-6791-5p, hsa-miR-6792-3p, hsa-miR-6793-5p, hsa-miR-6794-5p, hsa-miR-6795-5p, hsa-miR-6796-3p, hsa-miR-6796-5p, hsa-miR-6797-5p, hsa-miR-6798-5p, hsa-miR-6799-5p, hsa-miR-6801-5p,
hsa-miR-6802-5p, hsa-miR-6803-3p, hsa-miR-6803-5p, hsa-miR-6804-3p, hsa-miR-6805-3p, hsa-miR-6805-5p, hsa-miR-6807-5p, hsa-miR-6808-3p, hsa-miR-6808-5p, hsa-miR-6810-5p, hsa-miR-6812-5p, hsa-miR-6813-5p, hsa-miR-6815-5p, hsa-miR-6816-5p, hsa-miR-6817-3p, hsa-miR-6818-5p, hsa-miR-6819-3p, hsa-miR-6819-5p, hsa-miR-6821-3p, hsa-miR-6822-5p, hsa-miR-6824-3p, hsa-miR-6825-5p, hsa-miR-6827-5p, hsa-miR-6828-3p, hsa-miR-6829-3p,
hsa-miR-6829-5p, hsa-miR-6831-5p, hsa-miR-6832-5p, hsa-miR-6833-5p, hsa-miR-6834-5p, hsa-miR-6835-5p, hsa-miR-6836-3p, hsa-miR-6837-5p, hsa-miR-6838-5p, hsa-miR-6840-3p, hsa-miR-6841-5p, hsa-miR-6842-5p, hsa-miR-6843-3p, hsa-miR-6845-3p, hsa-miR-6846-3p, hsa-miR-6846-5p, hsa-miR-6847-5p, hsa-miR-6848-3p, hsa-miR-6848-5p, hsa-miR-6849-3p, hsa-miR-6851-5p, hsa-miR-6852-3p, hsa-miR-6852-5p, hsa-miR-6853-5p, hsa-miR-6854-5p,
hsa-miR-6855-5p, hsa-miR-6856-5p, hsa-miR-6857-5p, hsa-miR-6858-5p, hsa-miR-6859-3p, hsa-miR-6859-5p, hsa-miR-6862-5p, hsa-miR-6864-3p, hsa-miR-6864-5p, hsa-miR-6865-3p, hsa-miR-6865-5p, hsa-miR-6866-5p, hsa-miR-6867-3p, hsa-miR-6867-5p, hsa-miR-6868-3p, hsa-miR-6868-5p, hsa-miR-6869-5p, hsa-miR-6870-3p, hsa-miR-6871-3p, hsa-miR-6871-5p, hsa-miR-6873-3p, hsa-miR-6873-5p, hsa-miR-6874-5p, hsa-miR-6875-5p, hsa-miR-6877-3p,
hsa-miR-6878-3p, hsa-miR-6879-3p, hsa-miR-6879-5p, hsa-miR-6880-5p, hsa-miR-6881-3p, hsa-miR-6882-3p, hsa-miR-6882-5p, hsa-miR-6883-3p, hsa-miR-6883-5p, hsa-miR-6884-3p, hsa-miR-6884-5p, hsa-miR-6885-3p, hsa-miR-6885-5p, hsa-miR-6886-3p, hsa-miR-6887-3p, hsa-miR-6887-5p, hsa-miR-6888-5p, hsa-miR-6889-5p, hsa-miR-6891-3p, hsa-miR-6893-3p, hsa-miR-6893-5p, hsa-miR-6894-5p, hsa-miR-7-1-3p, hsa-miR-7-2-3p, hsa-miR-7-5p,
hsa-miR-708-5p, hsa-miR-7106-5p, hsa-miR-7107-3p, hsa-miR-7107-5p, hsa-miR-7109-3p, hsa-miR-7109-5p, hsa-miR-711, hsa-miR-7110-3p, hsa-miR-7110-5p, hsa-miR-7111-3p, hsa-miR-7112-3p, hsa-miR-7113-3p, hsa-miR-7113-5p, hsa-miR-7114-5p, hsa-miR-7150, hsa-miR-7151-3p, hsa-miR-7155-5p, hsa-miR-7156-5p, hsa-miR-7157-5p, hsa-miR-7160-5p, hsa-miR-7161-5p, hsa-miR-7162-3p, hsa-miR-718, hsa-miR-744-3p, hsa-miR-744-5p,
hsa-miR-758-3p, hsa-miR-758-5p, hsa-miR-764, hsa-miR-765, hsa-miR-766-3p, hsa-miR-766-5p, hsa-miR-767-3p, hsa-miR-767-5p, hsa-miR-769-3p, hsa-miR-769-5p, hsa-miR-7703, hsa-miR-7704, hsa-miR-7706, hsa-miR-7843-3p, hsa-miR-7843-5p, hsa-miR-7845-5p, hsa-miR-7849-3p, hsa-miR-7850-5p, hsa-miR-7851-3p, hsa-miR-7856-5p, hsa-miR-7973, hsa-miR-7974, hsa-miR-8054, hsa-miR-8055, hsa-miR-8063,
hsa-miR-8064, hsa-miR-8065, hsa-miR-8066, hsa-miR-8067, hsa-miR-8068, hsa-miR-8069, hsa-miR-8071, hsa-miR-8074, hsa-miR-8077, hsa-miR-8078, hsa-miR-8080, hsa-miR-8082, hsa-miR-8084, hsa-miR-8085, hsa-miR-8485, hsa-miR-873-3p, hsa-miR-873-5p, hsa-miR-874-3p, hsa-miR-875-3p, hsa-miR-875-5p, hsa-miR-876-3p, hsa-miR-877-3p, hsa-miR-877-5p, hsa-miR-885-3p, hsa-miR-888-3p,
hsa-miR-888-5p, hsa-miR-889-3p, hsa-miR-889-5p, hsa-miR-891b, hsa-miR-892a, hsa-miR-892b, hsa-miR-892c-5p, hsa-miR-9-3p, hsa-miR-9-5p, hsa-miR-922, hsa-miR-92a-1-5p, hsa-miR-92a-2-5p, hsa-miR-92a-3p, hsa-miR-92b-3p, hsa-miR-93-3p, hsa-miR-93-5p, hsa-miR-935, hsa-miR-936, hsa-miR-937-5p, hsa-miR-938, hsa-miR-939-3p, hsa-miR-939-5p, hsa-miR-940, hsa-miR-942-3p, hsa-miR-942-5p,
hsa-miR-944, hsa-miR-95-3p, hsa-miR-95-5p, hsa-miR-9500, hsa-miR-96-5p, hsa-miR-98-3p, hsa-miR-98-5p, hsa-miR-99a-5p
